Organism: Homo sapiens
Source: Harmonizome dataset GO Biological Process Annotations 2015
Set type: biological process

Genes (53):
PTK2B, AMBRA1, DAB2IP, ZP3, CCL21, LYN, PDGFRB, PDGFRA, APOC2, CDC42, FGR, HTR2A, HTR2B, LDLR, CCL19, SLC27A1, SCARB1, FGF2, PIK3R5, APOC1, ACSL3, PDGFB, CCR7, PIK3R2, VAV2,
RAC1, KIT, LPCAT1, FGFR3, VAV3, FLT1, PTK2, SRC, PIK3R6, TEK, KLF4, PIK3IP1, NOD2, PIK3R3, HTR2C, CD81, EPHA8, FABP3, PRKCD, PIK3R1, IRS1, CHRM5, PDGFA, CCKBR, STOML2,
TGFB1, RARA, FLT3

Set: regulation of phospholipid metabolic process
Any process that modulates the frequency, rate or extent of phospholipid metabolic process. (Gene Ontology, GO_1903725)
Link: http://amigo.geneontology.org/amigo/term/GO:1903725
